Regulator: NR2F6 (nuclear receptor subfamily 2 group F member 6)
Organism: Homo sapiens
Source: RegNetwork

Targets (12):
- LHCGR (luteinizing hormone/choriogonadotropin receptor)
- THRB (thyroid hormone receptor beta)
- NR3C1 (nuclear receptor subfamily 3 group C member 1)
- NR2F2 (nuclear receptor subfamily 2 group F member 2)
- CYP19A1 (cytochrome P450 family 19 subfamily A member 1)
- ANGPTL1 (angiopoietin like 1)
- NR2F6 (nuclear receptor subfamily 2 group F member 6)
- NCOA1 (nuclear receptor coactivator 1)
- ESR1 (estrogen receptor 1)
- APOC3 (apolipoprotein C3)
- APOA2 (apolipoprotein A2)
- APOB (apolipoprotein B)
